# 46,XY difference of sex development due to isolated 17,20-lyase deficiency

Organism: Homo sapiens
Source: Orphanet rare diseases and associated genes

A rare difference of sex development due to reduced 17,20-lyase activity that affects individuals with 46,XY karyotype and is characterized by female or atypical external genitalia with reduced phallic size, hypospadias, incomplete fusion of the labioscrotal swellings, cryptorchidism, and a blind vaginal pouch. Blood pressure and electrolytes are normal whilst hormonal investigations show normal basal and stimulated levels of cortisol, and low basal and stimulated androgen levels.

Associated genes (2):
- CYB5A (cytochrome b5 type A): disease-causing germline mutation(s), PMID:20080843
- CYP17A1 (cytochrome P450 family 17 subfamily A member 1): disease-causing germline mutation(s), PMID:12466376

Identifier: ORPHA:90796
Parent terms: is a 46,XY difference of sex development due to testicular steroidogenesis defect
